Organism: Homo sapiens
Source: ChEA3 tissue library, ovary
Content: genes co-expressed with the factor in samples of this tissue

Co-expressed genes (300):
SF3B1, GABPA, XPO1, SEPTIN2, ZNF322, XRCC5, API5, SCYL2, POLR2B, SLC35A5, ELMOD2, MOB1A, SP3, ZFR, AGFG1, RYK, HNRNPLL, POLR2M, FAM20B, MFF, ASNSD1, SLC71A1, CREB1, RBM27, FOXN2,
ACTR2, NCKAP1, PCNP, TIA1, PRKAR1A, TRMT1L, UBE2D3, SRP9, TWF1, RMP64, SLC25A46, RBBP4, CFAP97, PPP4R2, SLC30A9, PPP4R3A, DHX40, RNF138, CEP20, SLC25A36, XRN2, INTS14, NAA50, MTPN, MANEA,
PAIP1, ARL5B, CCNT2, UBTD2, ZNF146, ZNF148, STT3B, ZBTB33, AIDA, ORMDL1, RAB10, ZMYM4, LRPPRC, PRKRA, HMG20A, ZBTB1, SPIN1, UBE3A, TSN, FAM8A1, FBXO28, EIF3M, TOMM70, BTBD1, RBBP9,
CAPRIN1, ZNF24, UBXN4, GNAQ, EIF1AX, C5orf15, RPRD1A, RAB2A, SIKE1, GLT8D1, CUL2, MTX3, ZNF664, CTDSPL2, TAF7, ZNF770, POT1, PI4K2B, LMAN1, USP1, FAR1, YTHDF2, ACTR3, CEP57, BBS10,
RLF, RAB14, SCAMP1, ARL5A, DESI2, RIMOC1, RHOQ, CIBAR1, EIF4G2, PRKAA1, RAP1B, TMEM230, ZMYM1, HLTF, BNIP2, SPAST, CSNK2A1, PYURF, ZC3H11A, C5orf24, ZKSCAN8, HNRNPR, TMED2, CAND1, QKI,
HNRNPC, FBXL3, ARPP19, TENT2, DHX15, UBE2D2, C3orf38, RHOT1, SRSF3, MAP9, MSH2, PPHLN1, CUL5, ANO6, ZBTB6, DDX6, MARCHF7, SLC71A2, PPP3R1, DCTN4, TOMM20, ITCH, CEP70, CNST, SUB1,
PNRC2, TWSG1, ZMYND11, ZMPSTE24, LYSMD3, CANX, HMGN4, OSBPL8, TMED10, H3-3A, HCFC2, OSGEPL1, ZNF644, SMARCAD1, GPBP1, CCNI, ABI2, FKTN, ZC3H7A, TBK1, GLO1, NUP205, MEX3C, SERP1, YWHAQ,
ZNF680, TBC1D15, LARP4, CCNT1, FHIP2A, HSD17B12, RPAP3, LRRC58, B3GNT2, PDCD6IP, TMEM123, TRUB1, FASTKD2, PREPL, PPM1A, PRDX6, WARS2, MTNAP1, CTNNB1, CLTC, VEZF1, TMED7, FEM1B, GDI2, CUL3,
FBXL4, NEDD1, ZNF451, TM9SF3, DCK, MIER1, HMGN1, ZZZ3, COPS2, PPP2R5C, PDIA3, ADAM10, CUL1, RPS3A, IREB2, UQCRC2, XPOT, CBX3, GNA13, AZIN1, NUDT21, CDC42, GNPAT, MAT2B, RYBP,
GOLGA5, RNF11, GOPC, MRPL19, SLAIN2, COPB2, PAWR, CNOT7, MRPS35, NKAPD1, ALG10B, FYTTD1, RAB22A, PPP2CA, SPTY2D1, ZNF879, SLC30A6, MORC3, ERLEC1, ATG5, NUCKS1, MCMBP, SH3GLB1, EXTL2, ATL2,
ADNP, PIK3R4, G2E3, MOB4, ATP11B, GOLGA7, ERGIC2, PPP3CB, CREG1, AFTPH, CMTR2, IPO7, UBXN2B, FAM199X, DSTN, LARS1, PDS5A, RAD17, SINHCAF, NDC1, ZNF260, ATP2B1, SOCS5, PPP1CC, TMEM263,
UBE2K, NAP1L1, TRAPPC8, SUMO1, SMARCE1, GOLM2, CD46, UBA2, RPL6, SPG21, SRP72, METTL9, FRS2, TASOR2, TRIP12, TFAM, UBE2E3, EID1, UBE2E1, MOSPD2, PSMD10, UBQLN1, IFT52, ZMYM2, TMEM260

Transcription factor: CGGBP1 (CGG triplet repeat binding protein 1)
